Organism: Sus scrofa
Source: Gene Ontology annotations
Aspect: biological process
Evidence codes: IBA biological aspect of ancestor; IEA electronic annotation; ISS sequence or structural similarity

Genes annotated directly (3):
- AUP1: involved in, IEA
- PRKAA1 (protein kinase AMP-activated catalytic subunit alpha 1): involved in, IEA; ISS; IBA
- PRKAA2 (protein kinase AMP-activated catalytic subunit alpha 2): involved in, ISS; IBA; IEA

GO term: protein localization to lipid droplet
A process in which a protein is transported to, or maintained in, a location on or within a lipid droplet.
Identifier: GO:1990044
Synonyms: protein localisation to adiposome; protein localisation to lipid body; protein localisation to lipid droplet; protein localisation to lipid particle; protein localization to adiposome; protein localization to lipid body
Parent terms: is a protein localization to organelle
